Organism: Homo sapiens
Source: ChEA3 tissue library, breast
Content: genes co-expressed with the factor in samples of this tissue

Co-expressed genes (300):
PELI1, IRAK3, EDNRB, ST6GALNAC3, KCTD12, ZEB2, HYCC1, GAS7, GNG2, ANK2, PTPRE, KLF6, ARHGAP31, CTTNBP2NL, C9orf72, DENND5A, CD93, HIVEP2, SIRPA, KLF9, ZFP36, SNRK, ALDH1A2, VSIR, RGCC,
C5AR1, SIRPB1, FNIP2, MSN, NLRP3, CELF2, TCF7L2, RHOJ, TLR2, LILRB2, RGL1, STX12, CTSS, ETS1, ETS2, SH3GLB1, NFIL3, CSGALNACT2, BMX, IFNAR2, THEMIS2, LRRC25, FCN1, DCP1A, PLEKHG1,
MYADM, MPEG1, FMNL2, SHROOM4, SLIT3, TSHZ3, RBMS3, WWTR1, SWAP70, RNF175, EMILIN2, SERTAD2, TLR4, JAM2, FGR, FILIP1L, PALM2AKAP2, ADGRE2, SEC14L1, APOLD1, DPYSL2, DAAM2, LDB2, LHFPL2, S1PR1,
CYYR1, LRRC4, USP53, TCF4, SHE, LILRB3, COL6A6, LMO2, KLF11, MCTP1, MXD1, SOX7, NDEL1, ARHGAP26, RP11-925D8.3, EBF1, IL1RN, RBMS2, CD302, PNRC1, FPR1, FLT1, TREM1, PALMD, MTND3P12,
LHFPL6, EBF2, FILIP1, SGK1, CNTNAP3B, ZFP92, CLEC3B, JAZF1, LIX1L, MTND5P32, LRRC8C, CXCL2, PTPRB, AIF1, BCL2A1, MTCO3P23, ELMO1, TEK, SCARA5, RASSF2, IGSF10, LYN, STX11, P2RY13, ADAMTS5,
CEACAM4, CD1D, ERC1, RP11-272L13.4, TGFBR2, PRDM1, PLAGL1, PELI2, AFAP1L1, SLMAP, STK17B, SLC2A3, IFNGR1, EGFLAM, PECAM1, GFOD1, ABCA9, SAT1, DENND3, DOCK4, BACH1, PLPP3, NFAM1, CLEC4E, RP11-571F15.2,
KDSR, RBP7, CLEC4D, PLSCR4, LILRA1, ADAMTS1, ADGRL4, SBF2, ITPRIP, GLIPR2, TCN2, ANGPTL1, AC006946.12, CD34, NFKBIZ, DIPK2B, PILRA, EOGT, SCN4B, TLR1, CACHD1, MAML2, LILRB5, DNAJC19P5, AFF2,
LCP2, AKT3, PCDHGB7, FNDC3B, CCSER2, RBMS1, SRGN, KLF3, MCPH1, VEGFD, HLX, TBX15, MOB3A, RFFL, TGFBR3, FOXN3, GRK3, ELL2, ATP2B4, PLPP1, RNASE6, SAMD8, PLAC9, CD300E, ACVR1,
PXDC1, PTPN12, ARHGAP21, CCL15-CCL14, RAPGEF2, GPIHBP1, ZNF532, NHSL2, VNN2, ITGA1, ANGPT2, ZEB1, BTNL9, AQP9, RASAL2, WDFY2, ZNF518B, DZIP1, CD36, MTAP, GABARAPL1, GYPC, MFAP5, RNF19B, EVI2B,
CCDC69, CYRIA, RNF217, SESTD1, AC008984.7, TYROBP, FOLR2, CFP, ADGRG3, EMP1, GLT1D1, SVEP1, RUNX1T1, MTMR10, ARSB, RNF125, HGF, JMJD1C, ELK3, ADAMTS3, GIMAP8, DNAAF9, SIK2, C3AR1, EPAS1,
ANXA1, FAM135A, SLC7A7, FBXO30, EMCN, FAM13A, WASF2, SIGLEC9, CASP4, ABCA6, CYLD, CCDC82, FLI1, ITIH5, CHL1, RBMS1P1, LYVE1, EIF4EP1, NRROS, LILRA6, RECK, PROS1, MBNL2, CLMP, RFX2,
MSRB3, PRDM2, LIFR, EBF3, CXCR1, GJC1, LYZ, OAF, TNF, CYBB, RP1-229K20.5, ECM2, ARHGAP17, CPNE2, CPED1, DSE, DDR2, KDR, NRN1, CLIP2, HDAC4, PLEKHO2, IL1RAP, MEF2A, OSBPL1A

Transcription factor: CREB5 (cAMP responsive element binding protein 5)
